Phenotype: positive phototaxis
Species: Danio rerio
Database: ZFIN single-gene phenotypes, by affected structure or process
Description: The directed movement of a cell or organism towards a source of light.
Identifier: GO:0046956
Synonyms: positive phototactic behavior; positive phototactic behaviour; positive taxis in response to light
Parent terms: is a phototaxis; is a positive energy taxis
Aspect: biological process

Genes whose perturbation gives this phenotype (3):
- rfc2 (replication factor C (activator 1) 2): (decreased occurrence) rfc2<ck179a/+> ZDB-PUB-241008-4
- rb1 (retinoblastoma 1): (decreased frequency) rb1<te226a/te226a> ZDB-PUB-121206-46
- pde6c (phosphodiesterase 6C, cGMP-specific, cone, alpha prime): (decreased occurrence) pde6c<w59/w59>; q13Tg ZDB-PUB-130211-16
